# dihydroneopterin aldolase activity

Organism: Aspergillus nidulans FGSC A4
Source: Gene Ontology annotations
Aspect: molecular function
Evidence codes: IBA biological aspect of ancestor; IEA electronic annotation

Catalysis of the reaction: 2-amino-4-hydroxy-6-(D-erythro-1,2,3-trihydroxypropyl)-7,8-dihydropteridine = 2-amino-4-hydroxy-6-hydroxymethyl-7,8-dihydropteridine + glycolaldehyde.

Genes annotated directly (2):
- ANIA_04979 (protein folA): enables, IBA; IEA
- ANIA_06032 (trifunctional dihydropteroate synthetase/dihydrohydroxymethylpterin pyrophosphokinase/dihydroneopterin aldolase FOL1): enables, IEA

Identifier: GO:0004150
Parent terms: is a aldehyde-lyase activity
